Organism: Xenopus laevis
Source: Gene Ontology annotations
Aspect: molecular function
Evidence codes: IEA electronic annotation

Genes annotated directly (2):
- uba1.L: enables, IEA
- uba1.S: enables, IEA

GO term: ubiquitin activating enzyme activity
Catalysis of the reaction: E1 + ubiquitin + ATP--> E1-ubiquitin + AMP + PPi, where the E1-ubiquitin linkage is a thioester bond between the C-terminal glycine of Ub and a sulfhydryl side group of an E1 cysteine residue. This is the first step in a cascade of reactions in which ubiquitin is ultimately added to a protein substrate.
Identifier: GO:0004839
Parent terms: is a ubiquitin-like modifier activating enzyme activity
